regulation of neuron differentiation
Rattus norvegicus, Gene Ontology annotations

Any process that modulates the frequency, rate or extent of neuron differentiation.

Identifier: GO:0045664
Parent terms: is a regulation of cell differentiation
Regulates: regulates neuron differentiation
Child terms with annotated genes: regulation of neuron maturation (18); regulation of mechanoreceptor differentiation (10); negative regulation of neuron differentiation (87); positive regulation of neuron differentiation (119); regulation of photoreceptor cell differentiation (11); regulation of timing of neuron differentiation (5); regulation of stomach neuroendocrine cell differentiation (1); regulation of glutamatergic neuron differentiation (1); regulation of amacrine cell differentiation (4); regulation of dopaminergic neuron differentiation (7); regulation of forebrain neuron differentiation (5)
Aspect: biological process
Evidence codes: IBA biological aspect of ancestor; IDA direct assay; IEA electronic annotation; IEP expression pattern; IMP mutant phenotype; ISO sequence orthology; ISS sequence or structural similarity; TAS traceable author statement

Genes annotated directly (23):
- Alk (ALK receptor tyrosine kinase): involved in, IBA
- Atn1 (atrophin 1): involved in, IMP PMID:12812981
- Barhl2 (BarH-like homeobox 2): involved in, TAS PMID:9698441
- Bin1 (bridging integrator 1): involved in, ISS; IEA; ISO
- Ccnd2 (cyclin D2): involved in, IEP PMID:8028782
- Dpysl2 (dihydropyrimidinase-like 2): involved in, IMP PMID:18218617
- Efna3 (ephrin A3): involved in, IDA PMID:10954848
- Fgf20 (fibroblast growth factor 20): involved in, IEA; ISO
- Id2 (inhibitor of DNA binding 2): acts upstream of negative effect, ISS; ISO
- Ltk (leukocyte receptor tyrosine kinase): involved in, IBA
- Mapk8 (mitogen-activated protein kinase 8): involved in, IMP PMID:24388750
- Mettl14 (methyltransferase 14, N6-adenosine-methyltransferase non-catalytic subunit): involved in, ISO
- Mosmo (modulator of smoothened): involved in, IEA; ISO
- Nf1 (neurofibromin 1): involved in, IMP PMID:18218617
- Nlgn1 (neuroligin 1): involved in, ISS; ISO
- Nrep (neuronal regeneration related protein): involved in, IMP PMID:15485502; IBA
- Numb (NUMB, endocytic adaptor protein): involved in, IMP PMID:8805372
- Pax6 (paired box 6): involved in, IDA PMID:11880342; IEA
- Rock1 (Rho-associated coiled-coil containing protein kinase 1): involved in, ISO
- S1pr5 (sphingosine-1-phosphate receptor 5): involved in, IEP PMID:12617946
- Wdr62 (WD repeat domain 62): involved in, IMP PMID:24388750
- Ywhag (tyrosine 3-monooxygenase/tryptophan 5-monooxygenase activation protein, gamma): involved in, ISS; IEA; ISO
- Zfhx3 (zinc finger homeobox 3): involved in, IEP PMID:16251211

Genes annotated directly: involved in, IEA (4):
Heyl Hey2 Hey1 Prpf19

Genes annotated directly: acts upstream of or within, ISO (14):
Atoh1, Bcl11b, Cdon, Dicer1, Eya1, Mir9-1, Mir9-2, Mir9-3, Neurod1, Neurog1, Ngf, Six1, Tfap2a, Timp2

Further genes annotated to more specific terms (200):
Actr3, Adra2b, Adra2c, Ak1, Apbb1, App, Arhgef2, Ascl1, Aspm, B2m, Bcl11a, Bcl2, Bcl6, Bdnf, Bend6, Bex1, Bmp2, Bmp4, Bmp6, Bmp7, Bnip2, Brinp1, Brinp2, Brinp3, Calr,
Casz1, Cav1, Ccl5, Ccr5, Cd24, Cdk5rap2, Cntf, Cntn2, Cntn4, Cpne1, Crx, Ctdsp1, Cxcl12, Cyb5d2, Dab1, Ddx6, Disp3, Dixdc1, Dkk1, Dll1, Dlx1, Dlx2, Dmd, Dtx1, Duoxa1,
Ect2, Ednrb, Eif2ak4, Eif4e, Eif4enif1, Eif4g1, Epo, Esrp1, Etv5, Fezf1, Fezf2, Fgfr1, Fmr1, Foxa1, Foxa2, Foxg1, Foxo3, Fuom, Gata2, Gdf11, Gdf5, Gdf6, Gdf7, Gdnf, Gdpd5,
Gli2, Gli3, Gpr37l1, Gsk3b, Hes1, Hes3, Hes5, Hmg20a, Hmg20b, Hoxa2, Hoxd3, Hspa1a, Hspa1b, Id4, Ifng, Il1b, Il6, Impact, Irx3, Isl1, Isl2, Itgb1, Jag1, Kctd11, Kdm4a,
Kdm4c, Lbx1, Lin28a, Lmx1a, Lrrk2, Lsm1, Mag, Map1b, Map3k13, Mapk8ip3, Med1, Mef2c, Meis1, Mib1, Mir132, Mir133b, Mir137, Mir212, Mmd, Mmd2, Mrtfa, Mtor, Mycl, Mycn, Nap1l2,
Nbl1, Nbn, Ncoa1, Neurod2, Neurog2, Neurog3, Ngfr, Nin, Nkx2-2, Nkx2-5, Nkx6-1, Notch1, Notch3, Nox1, Nr2e1, Olig2, Opa1, Pbx1, Pcp4, Phox2b, Pou4f2, Prox1, Ptbp1, Pten, Rab37,
Rac1, Rac3, Rap1gap, Rara, Rest, Ret, Rgs6, Rhoa, Rmp64, Rnf112, Rtn4, S100b, Sall1, Sfrp1, Sfrp2, Sh3gl3, Shh, Shoc2, Sin3a, Six3, Slc6a4, Socs2, Sox11, Sox2, Sox5,
Sox8, Sox9, Spag9, Tbx6, Tcf12, Tcf3, Tcf4, Tgif1, Tgif2, Tgif2lx2, Tiam1, Tle6, Tlx3, Tp73, Trim32, Trpc5, Trpc6, Tug1, Vwc2, Vwc2l, Wnt3a, Zc4h2, Zeb1, Zfp536, Zhx2
